Drosophila differens: curated Gene Ontology annotations
Source: UniProt-GOA
Evidence codes: ISS sequence or structural similarity

alcohol dehydrogenase (NAD+) activity (molecular function, GO:0004022)
- Adh (Alcohol dehydrogenase): enables, ISS
